Organism: Homo sapiens
Source: Harmonizome dataset GO Biological Process Annotations 2023
Set type: biological process
Association: gene-biological process associations from curated gene annotations
Measurement: association by literature curation

Genes (15):
ALS2, AP2M1, BLOC1S1, BLOC1S2, BORCS5, BORCS6, BORCS7, BORCS8, KXD1, PICALM, RAB22A, RAB3B, RAB5A, RIN3, SNAPIN

Gene set: regulation of vesicle size
Any process that modulates the size of a vesicle. (Gene Ontology, GO_0097494)
Link: http://amigo.geneontology.org/amigo/term/GO_0097494
